# vascular associated smooth muscle cell differentiation

Organism: Bos taurus
Source: Gene Ontology annotations
Aspect: biological process
Evidence codes: IEA electronic annotation; ISS sequence or structural similarity

The process in which a relatively unspecialized cell acquires specialized features of a vascular smooth muscle cell.

Genes annotated directly (2):
- QKI (QKI, KH domain containing RNA binding): involved in, ISS
- MYOCD (myocardin): involved in, IEA

Further genes annotated to more specific terms (7):
EFEMP2, ENG, NOTCH1, HES1, MESP1, EDNRA, GATA6

Identifier: GO:0035886
Synonyms: vascular smooth muscle cell differentiation; VSMC differentiation
Parent terms: is a smooth muscle cell differentiation; part of vasculature development
Child terms with annotated genes: cardiac vascular smooth muscle cell differentiation (3); vascular associated smooth muscle cell development (5)
